Transcription factor: ZNF671 (zinc finger protein 671)
Species: Homo sapiens
Database: ChEA3 tissue library, breast
Content: genes co-expressed with the factor in samples of this tissue

Co-expressed genes (300):
GPR132, MT1G, RP11-629B11.4, ATG12P2, GPM6B, AC078974.2, NDUFB4P10, RP11-278C7.2, RALGAPB, KLRC4-KLRK1, MT1H, KLRC4, RP11-98H4.4, RP11-1H8.1, RP11-62J1.3, CITED2, ADGRG5, RPL21P132, NCBP2AS2, YWHABP2, GTF2B, CTC-512J14.5, RPL34P31, RP11-62E14.2, RP11-700P18.1,
MED26, MTATP6P24, AC097713.5, SUMO4, RPS26P43, RPL23AP68, MTND6P13, RPL30P7, RP13-488H8.1, MTND1P5, CTD-2583A14.9, NEFHP1, RP11-252I14.2, MYO16, RP11-536L3.4, RP11-549L6.2, CTB-47B8.1, RP1-261D10.1, PTGER4, TNFAIP3, ZFAND5, RP11-223J6.1, RP4-581F12.1, VPS37A, SNRPGP5,
CTB-158E9.2, CTC-326K19.6, ARL6IP1P1, DORIP1, SIK3, RP11-269G24.8, TRIM48, CD300LD, NLRP6, ZBTB32, RP11-109N23.5, PITPNC1, AC008850.3, RP11-390K5.1, RP11-475I24.1, SNTG2, RP11-4K3__A.3, HMGB1P14, ETF1P2, CDK10, RP11-18B3.2, TRAV13-1, KLRK1, CTD-2525I3.8, RP1-164L12.1,
ZNF197, B3GALNT2, CDK19, H2AZP6, AC007256.5, HSPA8P3, PBX4, KMT5AP1, DUXB, PSMA2P2, RAB11FIP2, RP11-1110J8.1, KDM5A, RP11-739N20.3, CDC34, RP11-134F2.7, PCBP2P1, AC241585.1, RP11-572M11.2, MTND2P39, AC073052.1, CCT5P1, RP11-567B20.2, TPM3P7, NEK1,
RAB44, RP11-492I2.1, CASS4, RP11-1174L13.2, MGAT4C, KRT18P67, RPL30P13, RPL12P48, RPL23AP1, ZNF299P, FBXW4, BMERB1, PRKCH, LPAL2, DPRXP1, BNIP3P16, RPL29P12, RP11-334A14.2, ZNF408, FBRS, CRY2, RP11-307E17.11, SACK1F, RPS20P10, RP4-595K12.1,
RP11-213G2.1, ZNF630, AC005262.4, HMGB3P5, KCNA3, AC017035.2, RP4-539M6.19, KBTBD12, RPL21P23, RP11-166O4.4, RPS19P3, MORF4L2, KLRC3, HNRNPA1P38, AC125238.2, AC105402.2, CTD-2083E4.5, RPS20P1, THEMIS, DDX47, AC096649.1, RP11-417N10.5, PPP4R3A, MORF4L1P1, FANCB,
SYTL3, TAGAP, GGA1, MYLIP, DYNLT4, PACRGL, AC245100.1, SUSD6, SDCBPP1, GMIP, XCL1, TRBV27, ATF4P1, ATF4P2, NONOP2, RP4-575N6.2, SNRPCP19, DPPA5P4, OR11M1P, RAC1P2, LPAR2, RP11-16E23.4, SIK1, RP11-201O14.1, SRP54-AS1,
SNX18P3, AUH, CFAP210, STK17A, MEF2A, MDFIC, FCER2, TRAF1, RP11-517P14.7, P2RY10, MPRIPP1, EIF4BP6, RP11-57K17.1, RP11-730G20.2, PHKG1P1, KIAA0319L, NMBR, RP11-244K5.7, RP11-466F5.6, LEKR1, NOTO, SLC7A6OS, EIF2AK3, DISP1, AC005307.3,
ZDHHC2, FRMD4B, ZNF586, HSD17B1P1, GRM7, PTGES3P1, RGS13, RP3-415N12.1, ATP5F1AP7, PHF5AP1, YY1AP1, CLEC2D, RP11-475E11.2, RP11-10L12.1, CD96, RP11-665C16.1, RP11-56B16.1, GPR171, RP11-7F17.1, TMEM217, RP11-17P16.2, RGPD8, SDCBP, AC013410.1, AP005901.1,
IFT172, CDKN2AIP, ZNF563, HCG4P11, CTB-50E14.5, MAPK8IP3, DPPA2P4, RASSF1, NPM1P26, SDCBPP2, NEU1, RP11-864G5.1, PCBP2P3, PIK3C3, ATP13A1, ATF4P4, C1DP5, ALX3, RPS7P12, SAT1, DOK2, RASGEF1B, AP000866.1, CTD-2132N18.3, TUBB8P2,
REX1BD, AXDND1, SMG1P4, CNTF, RPL5P27, APOL3, TPMTP1, FGF9, RPL21P71, PDHX, ZNF639, DDX25, HLA-G, BOD1L1, OSTCP8, TRAV4, RP11-697H10.1, CHMP4BP1, ARG2, CTD-2666L21.1, PRPS1P2, PABPC1P9, RP11-389O22.4, MTUS2, CHORDC2P,
STX5, RP5-1041C10.3, AURKC, PGAM1P11, RP11-278C7.1, ZIK1, ZNF616, RP11-159F24.2, MSANTD4, POU2AF3, SPSB2, RORA, RP3-453I5.2, VAMP3, RP11-567G24.1, PHLPP1, RP11-120J4.1, SETD4, FLT3LG, BSDC1, PRPF39, ARRDC2, TMEM86B, SNRNP25, NPIPB9
